GO term: G protein-coupled dopamine receptor signaling pathway
Species: Rattus norvegicus
Database: Gene Ontology annotations
Description: A G protein-coupled receptor signaling pathway initiated by a dopamine binding to its receptor on the surface of a target cell, and ending with the regulation of a downstream cellular process.
Identifier: GO:0007212
Parent terms: is a G protein-coupled receptor signaling pathway; part of cellular response to dopamine
Child terms with annotated genes: adenylate cyclase-activating dopamine receptor signaling pathway (11); adenylate cyclase-inhibiting dopamine receptor signaling pathway (7); phospholipase C-activating dopamine receptor signaling pathway (8)
Aspect: biological process
Evidence codes: IBA biological aspect of ancestor; IDA direct assay; IMP mutant phenotype; ISO sequence orthology; ISS sequence or structural similarity; TAS traceable author statement

Genes annotated directly (13):
- Drd1 (dopamine receptor D1): acts upstream of or within, ISO | involved in, TAS PMID:11818555
- Drd2 (dopamine receptor D2): acts upstream of or within, ISO | involved in, IDA PMID:12121979; TAS PMID:2974511
- Drd3 (dopamine receptor D3): involved in, TAS PMID:1975644
- Drd4 (dopamine receptor D4): involved in, IDA PMID:12711714
- Drd5 (dopamine receptor D5): involved in, IDA PMID:1831904; IBA
- Gna12 (G protein subunit alpha 12): involved in, TAS PMID:12623966
- Gnao1 (G protein subunit alpha o1): acts upstream of or within, ISO | involved in, IBA
- Gnb5 (G protein subunit beta 5): involved in, ISS; IBA; ISO
- Htt (huntingtin): acts upstream of or within, ISO
- Klf16 (KLF transcription factor 16): acts upstream of or within, ISO
- Ncstn (nicastrin): acts upstream of or within, ISO
- Rgs9 (regulator of G-protein signaling 9): involved in, IMP PMID:15534226; IBA
- Slc1a1 (solute carrier family 1 member 1): involved in, ISO

Further genes annotated to more specific terms (14):
- Adcy5 (adenylate cyclase 5)
- Adcy6 (adenylate cyclase 6)
- Dorip1 (dopamine receptor interacting protein 1)
- Flna (filamin A)
- Gna11 (G protein subunit alpha 11)
- Gna14 (G protein subunit alpha 14)
- Gna15 (G protein subunit alpha 15)
- Gnai1 (G protein subunit alpha i1)
- Gnal (G protein subunit alpha L)
- Gnaq (G protein subunit alpha q)
- Gnas (GNAS complex locus)
- Nherf1 (NHERF family PDZ scaffold protein 1)
- Oprm1 (opioid receptor, mu 1)
- Ptger1 (prostaglandin E receptor 1)
